Organism: Mus musculus
Source: Gene Ontology annotations
Aspect: biological process
Evidence codes: IMP mutant phenotype

Genes annotated directly (1):
- Cntrl (centriolin): acts upstream of or within, IMP (occurs in primary oocyte) PMID:28075662

GO term: female germ-line stem cell asymmetric division
The self-renewing division of a germline stem cell in the female gonad, to produce a daughter stem cell and a daughter germ cell, which will divide to form the female gametes.
Identifier: GO:0048132
Synonyms: female germ-line stem cell renewal
Parent terms: is a germline stem cell asymmetric division; part of oogenesis
